# vasodilation

Organism: Sus scrofa
Source: Gene Ontology annotations
Aspect: biological process
Evidence codes: IBA biological aspect of ancestor; IEA electronic annotation; IMP mutant phenotype; ISS sequence or structural similarity

An increase in the internal diameter of blood vessels, especially arterioles or capillaries, due to relaxation of smooth muscle cells that line the vessels, and usually resulting in a decrease in blood pressure.

Genes annotated directly (6):
- BDKRB2 (bradykinin receptor B2): involved in, IEA; IBA
- ADORA2B (adenosine A2b receptor): involved in, IBA
- KCNMA1 (potassium calcium-activated channel subfamily M alpha 1): involved in, IBA
- F2RL1 (F2R like trypsin receptor 1): involved in, ISS; IEA
- AGTR2 (angiotensin II receptor type 2): involved in, IBA; IEA
- NOS3 (nitric oxide synthase 3): acts upstream of or within, IMP PMID:24141169

Genes annotated directly: involved in, IEA (4):
- INS (insulin)
- DRD1 (dopamine receptor D1)
- KNG1 (kininogen 1)
- FBN1 (fibrillin 1)

Further genes annotated to more specific terms (6):
ADRB1 ADRB2 ADRB3 RGS2 SOD1 TRPV4

Identifier: GO:0042311
Synonyms: positive regulation of blood vessel size; vasodilatation
Parent terms: is a blood vessel diameter maintenance
Child terms with annotated genes: norepinephrine-epinephrine-mediated vasodilation involved in regulation of systemic arterial blood pressure (3); relaxation of vascular associated smooth muscle (5)
